HP_ATHETOSIS
Homo sapiens, MSigDB 2026.2.Hs, Human Phenotype Ontology

Athetosis. A slow, continuous, involuntary writhing movement that prevents maintenance of a stable posture. Athetosis involves continuous smooth movements that appear random and are not composed of recognizable sub-movements or movement fragments. In contrast to chorea, in athetosis, the same regions of the body are repeatedly involved. Athetosis may worsen with attempts at movement of posture, but athetosis can also occur at rest. [https://orcid.org/0000-0002-0736-9199, PMID:20589866]

Exact source: HP:0002305

Members (187):
ABAT, ABCC8, ABHD16A, ACO2, ADAR, ADCY5, ALDH18A1, AP1S2, AQP4, ARX, ATG7, ATM, ATN1, ATP1A2, ATP1A3, AUH, CACNA1A, CACNA1B, CACNA1D, CACNA1E, CASK, CDKL5, CERS1, CHKA, CLPB,
CMPK2, COX20, CUX2, CYB5A, CYB5R3, DCAF17, DDC, DLAT, DMXL2, DNM1L, DPYSL5, EIF2AK2, ELP2, EPRS1, ERCC2, ERCC6, FBXL4, FBXO28, FOXG1, FOXRED1, FRRS1L, FTH1, FTL, GABRG2, GAMT,
GCDH, GCH1, GJC2, GNAO1, GNAS, GPRC5B, GRIK2, GRIN1, GRM7, GTF3C3, GTPBP2, GUF1, HCFC1, HEPACAM, HPRT1, HSD17B10, HSPD1, IARS2, INPP4A, IREB2, IRF2BPL, JAM2, KCNA1, KCNJ10, KCNQ2,
KCNQ3, KIF5A, LGI1, LONP1, MECP2, MECR, MED23, MICOS13, MICU1, MLC1, MMUT, MRE11, MRPS34, MT-ATP6, MT-TL2, MYORG, NAA60, NADK2, NDE1, NDUFA1, NDUFA13, NDUFA9, NDUFAF5, NEUROD2, NGLY1,
NKX2-1, NUP54, NUP62, OPA3, PANK2, PC, PDGFB, PDGFRB, PDHA1, PEX2, PHGDH, PIGN, PIGP, PIGQ, PIGV, PIK3R5, PLP1, PNKD, PNKP, PNPT1, POLG, POLR3K, POU3F3, PPFIA3, PRRT2,
PTS, PYCR1, QDPR, RBM10, RHOBTB2, RNASET2, RNU4-2, RRP12, SCN1A, SCN1B, SCN2A, SCN8A, SEPSECS, SETX, SH2B1, SHQ1, SIK1, SLC13A5, SLC16A2, SLC17A5, SLC1A3, SLC20A2, SLC25A22, SLC25A42, SLC2A1,
SLC30A9, SLC32A1, SLC46A1, SLC6A8, SMPD1, SPG21, SPR, SPTBN4, ST3GAL5, STXBP1, SUCLA2, SUCLG1, SUOX, SYT1, TIMM50, TMEM106B, TMEM151A, TNR, TOE1, TRAPPC11, TRIM8, TRPM3, TSEN15, TSEN2, TSEN34,
TSEN54, TUBB4A, TWNK, UBA5, UBQLN2, UBR5, UQCRQ, VPS13A, WARS2, XPA, XPR1, YME1L1
